Compounds and their targets, Probes & Drugs
Organism: Homo sapiens
Each line gives the genes, then the name.

HTR1D (biochemical pActivity 5.92); HTR1B (biochemical pActivity 6.47) -> PD217727
HTR1D (biochemical pActivity 5.95); OPRK1 (biochemical pActivity 5.32); CMA1 (inhibitor; biochemical pActivity 9.4; cellular pActivity 6.7) -> BI-1942
HTR1D (biochemical pActivity 6.27); HTR1B (biochemical pActivity 7.48); HTR1A (biochemical pActivity 4.7) -> PD074289
HTR1D (biochemical pActivity 6.98); HTR1B (biochemical pActivity 5.46) -> ALX-1417
HTR1D (biochemical pActivity 6.98); NISCH (biochemical pActivity 6.3); ADRA1A (biochemical pActivity 7.04) -> PD179986
HTR1D (biochemical pActivity 7.2); HTR5A (biochemical pActivity 6.1) -> L-703,664 succinate
HTR1D (biochemical pActivity 7.46); HTR6 (biochemical pActivity 6.09) -> PAPP
HTR1D (biochemical pActivity 7.47); HTR1B (biochemical pActivity 7.58) -> ICX5600023
HTR1D (biochemical pActivity 7.51) -> PD197695
HTR1D (biochemical pActivity 7.66); HTR1B (biochemical pActivity 7.6) -> CP-122288
HTR1D (biochemical pActivity 7.8); HTR1A (cellular pActivity 7.3) -> ALNIDITAN
HTR1D (biochemical pActivity 8.1); HTR1B (biochemical pActivity 6.21) -> ALX-0646
HTR1D (biochemical pActivity 8.28); HTR1B (biochemical pActivity 6.33) -> PD182617
HTR1D (biochemical pActivity 8.5); HTR1A (cellular pActivity 7.9) -> ALNIDITAN
HTR1D (biochemical pActivity 8.77); HTR1B (biochemical pActivity 7.5) -> PD179996
HTR1D (biochemical pActivity 8.87; cellular pActivity 9.22); HTR1A (biochemical pActivity 8.1; cellular pActivity 6.96) -> PD086199
HTR1D (biochemical pActivity 9.06); HTR1B (biochemical pActivity 9.06); HTR1E (biochemical pActivity 7.37) -> LYSERGOL
HTR1D (cellular pActivity 6.66) -> PD090166
HTR1D (cellular pActivity 6.82); HTR1B (cellular pActivity 6.34) -> PD090226
HTR1D (cellular pActivity 7.1) -> PD090230
HTR1D (cellular pActivity 7.89) -> PD090218
HTR1D (cellular pActivity 7.89); HTR1B (cellular pActivity 6.9) -> PD090216
HTR1D (cellular pActivity 7.95); HTR1B (cellular pActivity 9.09) -> PD090188
HTR1D (cellular pActivity 8.28) -> PNU-142633
HTR1D (cellular pActivity 8.77); HTR1B (cellular pActivity 9.3) -> PD090184
HTR1D (cellular pActivity 8.85); HTR1B (cellular pActivity 10.0) -> PD090182
HTR1D (cellular pActivity 9.05); HTR1B (cellular pActivity 8.89) -> PD090176
HTR1D (cellular pActivity 9.16); HTR1A (cellular pActivity 7.3); HTR1B (cellular pActivity 9.52) -> PD074209
HTR1F (agonist; biochemical pActivity 8.44); HTR1E (agonist; biochemical pActivity 6.62) -> PD050896
HTR1F (biochemical pActivity 8.08; cellular pActivity 7.26) -> CHEMBL3617550
HTR1F (biochemical pActivity 8.22) -> LY 344864
HTR2A (agonist; biochemical pActivity 6.22); HTR2B (agonist; biochemical pActivity 7.51); HTR4 (agonist, partial agonist; biochemical pActivity 8.3; drug target) -> RELENOPRIDE
HTR2A (agonist; biochemical pActivity 6.3) -> N-1-isopropyl-5-MeOT
HTR2A (agonist; biochemical pActivity 6.6); HTR2C (biochemical pActivity 5.15) -> N-1-isopropyltryptamine
HTR2A (agonist; biochemical pActivity 8.66); HTR2B (biochemical pActivity 8.64); HTR2C (biochemical pActivity 8.15) -> NBOMe
HTR2A (antagonist); HTR2C (inverse agonist) -> DERAMCICLANE
HTR2A (antagonist; biochemical pActivity 10.65); HTR1A (biochemical pActivity 8.11); ADRA1A (biochemical pActivity 7.7) -> compound 3b [PMID:28943244]
HTR2A (antagonist; biochemical pActivity 6.9) -> LY063518
HTR2A (antagonist; biochemical pActivity 7.0) -> LY320954
HTR2A (antagonist; biochemical pActivity 7.2) -> LY314228
